Regulon: HSF3 binding targets
Species: Arabidopsis thaliana
Database: Plant Cistrome DAP-seq (O'Malley et al. 2016)
Family: HSF
Product: heat shock factor 3
GEO sample: GSM1925344
Assay: DAP-seq on native, methylated leaf genomic DNA
Peaks: 8389
Target rule: peak summit from 1,000 bp upstream to 200 bp downstream of the gene start

Genes with a peak near their start (2381):
2-Cys Prx B, A/N-InvA, A7, AAC3, AAE17, AAE18, ABCA10, ABCA11, ABCA12, ABCA9, ABCB20, ABCB21, ABCE3, ABCF2, ABCG1, ABCG31, ABCG6, ABCI11, ABCI17, ABI1, ABO6, ABP1, ACHT4, ACO2, ACR12,
ACS7, ACT3, ACT7, AE7, AGD6, AGL105, AGL15, AGL51, AGL94, AGO1, AGO2, AGP12, AGP19, AGP21, AKR2, AKR4C11, ALDH3I1, ALMT12, ALMT9, ANNAT3, AOP1, APC7, APRR8, APX1, APX2,
APX3, APY1, AR192, ARD1, ARF13, ARFA1E, ARFA1F, ARO2, ARP7, ASG1, ASG4, ASIL1, ASN2, AT-HSFA7B, AT-HSFB2B, AT1G01450, AT1G01910, AT1G01920, AT1G02290, AT1G02300, AT1G02420, AT1G02740, AT1G02813, AT1G02816, AT1G02952,
AT1G02965, AT1G03070, AT1G03140, AT1G03150, AT1G03280, AT1G03560, AT1G03640, AT1G03743, AT1G03746, AT1G04420, AT1G04570, AT1G04645, AT1G04650, AT1G04684, AT1G05430, AT1G05562, AT1G05894, AT1G06070, AT1G06250, AT1G06750, AT1G06810, AT1G06900, AT1G06923, AT1G07020, AT1G07190,
AT1G07330, AT1G07400, AT1G07500, AT1G07795, AT1G07850, AT1G07885, AT1G08040, AT1G08400, AT1G08845, AT1G08900, AT1G08910, AT1G09150, AT1G09230, AT1G09421, AT1G09640, AT1G09690, AT1G09730, AT1G09740, AT1G09910, AT1G10040, AT1G10050, AT1G10330, AT1G10380, AT1G10717, AT1G11100,
AT1G11110, AT1G11320, AT1G11660, AT1G11730, AT1G11880, AT1G11990, AT1G12411, AT1G12540, AT1G12790, AT1G12845, AT1G12850, AT1G12855, AT1G12870, AT1G13350, AT1G13360, AT1G13640, AT1G13850, AT1G14070, AT1G14120, AT1G14200, AT1G14205, AT1G14300, AT1G14910, AT1G14940, AT1G14990,
AT1G15250, AT1G15405, AT1G15760, AT1G15772, AT1G15970, AT1G16000, AT1G16040, AT1G16080, AT1G16230, AT1G16290, AT1G16635, AT1G16640, AT1G16840, AT1G17520, AT1G18060, AT1G18170, AT1G18265, AT1G18990, AT1G19020, AT1G19025, AT1G19040, AT1G19110, AT1G19210, AT1G19290, AT1G19400,
AT1G19715, AT1G20220, AT1G20225, AT1G20400, AT1G20405, AT1G20430, AT1G20460, AT1G20640, AT1G20800, AT1G20816, AT1G20920, AT1G20925, AT1G21010, AT1G21281, AT1G21340, AT1G21350, AT1G21500, AT1G21529, AT1G21550, AT1G21560, AT1G21670, AT1G21722, AT1G21770, AT1G22110, AT1G22190,
AT1G22200, AT1G22270, AT1G22950, AT1G22960, AT1G23030, AT1G23160, AT1G23270, AT1G23650, AT1G23910, AT1G24030, AT1G24130, AT1G24420, AT1G24580, AT1G25460, AT1G26140, AT1G26270, AT1G26300, AT1G26510, AT1G26660, AT1G26740, AT1G26800, AT1G26900, AT1G27090, AT1G27135, AT1G27300,
AT1G27480, AT1G27570, AT1G27610, AT1G27620, AT1G27700, AT1G27710, AT1G28190, AT1G28530, AT1G28540, AT1G29030, AT1G29040, AT1G29070, AT1G29250, AT1G29480, AT1G29660, AT1G29730, AT1G29810, AT1G29820, AT1G29960, AT1G30070, AT1G30290, AT1G30300, AT1G30430, AT1G30475, AT1G30880,
AT1G31130, AT1G31335, AT1G31450, AT1G31485, AT1G31790, AT1G31960, AT1G32280, AT1G32375, AT1G32610, AT1G32620, AT1G32670, AT1G32730, AT1G32920, AT1G33230, AT1G33415, AT1G33490, AT1G33500, AT1G33680, AT1G33820, AT1G34420, AT1G35660, AT1G35880, AT1G36230, AT1G36240, AT1G41820,
AT1G44414, AT1G44608, AT1G45242, AT1G45244, AT1G45332, AT1G45403, AT1G47570, AT1G48190, AT1G48195, AT1G48220, AT1G48570, AT1G48610, AT1G48830, AT1G48840, AT1G49250, AT1G49560, AT1G49790, AT1G49938, AT1G50140, AT1G50270, AT1G50470, AT1G50770, AT1G50780, AT1G51020, AT1G51320,
AT1G51340, AT1G52060, AT1G52560, AT1G52630, AT1G52810, AT1G52825, AT1G52860, AT1G52870, AT1G53350, AT1G53540, AT1G53770, AT1G54050, AT1G54215, AT1G54620, AT1G55200, AT1G55290, AT1G55460, AT1G55530, AT1G55800, AT1G55980, AT1G56045, AT1G56345, AT1G56350, AT1G56415, AT1G56555,
AT1G56700, AT1G57765, AT1G57860, AT1G58170, AT1G59725, AT1G59800, AT1G59860, AT1G59910, AT1G61097, AT1G61190, AT1G61575, AT1G61740, AT1G62010, AT1G62085, AT1G62290, AT1G62510, AT1G62730, AT1G62850, AT1G62950, AT1G63100, AT1G63250, AT1G63360, AT1G63660, AT1G63840, AT1G64050,
AT1G64260, AT1G64490, AT1G64500, AT1G65190, AT1G65200, AT1G65230, AT1G65240, AT1G65250, AT1G66080, AT1G66090, AT1G66245, AT1G66500, AT1G66510, AT1G66553, AT1G66610, AT1G67000, AT1G67300, AT1G67360, AT1G67365, AT1G67470, AT1G67785, AT1G67856, AT1G67910, AT1G67920, AT1G68180,
AT1G68230, AT1G68300, AT1G68630, AT1G68700, AT1G68930, AT1G69030, AT1G69250, AT1G69330, AT1G69350, AT1G69460, AT1G69470, AT1G69630, AT1G69660, AT1G70209, AT1G70949, AT1G71000, AT1G71470, AT1G71810, AT1G72100, AT1G72490, AT1G72540, AT1G72660, AT1G72760, AT1G72810, AT1G72960,
AT1G73040, AT1G73380, AT1G73460, AT1G73480, AT1G73750, AT1G74130, AT1G74240, AT1G74320, AT1G74448, AT1G74570, AT1G74580, AT1G74875, AT1G74929, AT1G75180, AT1G75980, AT1G76170, AT1G76190, AT1G76280, AT1G76630, AT1G76640, AT1G76740, AT1G76810, AT1G76820, AT1G76840, AT1G77420,
AT1G77550, AT1G77560, AT1G77570, AT1G77620, AT1G77700, AT1G78140, AT1G78150, AT1G78210, AT1G78560, AT1G79060, AT1G79190, AT1G79390, AT1G79870, AT1G80230, AT1G80520, AT1G80780, AT1G80870, AT2G01023, AT2G01400, AT2G01554, AT2G01600, AT2G01710, AT2G01740, AT2G02050, AT2G02750,
AT2G02780, AT2G03130, AT2G03550, AT2G03565, AT2G03660, AT2G03770, AT2G04046, AT2G04520, AT2G04700, AT2G04845, AT2G04850, AT2G05185, AT2G05330, AT2G05360, AT2G05600, AT2G05645, AT2G05720, AT2G06000, AT2G10450, AT2G12557, AT2G13273, AT2G13630, AT2G14880, AT2G14900, AT2G15292,
AT2G15900, AT2G15950, AT2G15960, AT2G16460, AT2G16760, AT2G16870, AT2G16890, AT2G17020, AT2G17030, AT2G17036, AT2G17650, AT2G17970, AT2G17975, AT2G18180, AT2G18190, AT2G18670, AT2G18720, AT2G18721, AT2G18780, AT2G18970, AT2G19260, AT2G19270, AT2G19280, AT2G19310, AT2G19870,
AT2G20080, AT2G20142, AT2G20550, AT2G20560, AT2G20805, AT2G20930, AT2G20940, AT2G20950, AT2G21120, AT2G21510, AT2G21530, AT2G21550, AT2G21810, AT2G21980, AT2G22100, AT2G22110, AT2G22120, AT2G23090, AT2G23093, AT2G23520, AT2G23834, AT2G23910, AT2G24285, AT2G24300, AT2G24513,
AT2G24680, AT2G25300, AT2G25330, AT2G25355, AT2G25500, AT2G25510, AT2G25610, AT2G25870, AT2G25910, AT2G25950, AT2G26030, AT2G26110, AT2G26860, AT2G26865, AT2G26970, AT2G27060, AT2G27200, AT2G27460, AT2G27580, AT2G27800, AT2G28060, AT2G28490, AT2G29070, AT2G29360, AT2G29500,
AT2G29510, AT2G29590, AT2G29600, AT2G29810, AT2G29820, AT2G29830, AT2G30000, AT2G30180, AT2G30320, AT2G30615, AT2G31218, AT2G31480, AT2G31490, AT2G31620, AT2G31902, AT2G31920, AT2G31985, AT2G32090, AT2G32140, AT2G32470, AT2G32630, AT2G32760, AT2G32820, AT2G32910, AT2G33200,
AT2G33205, AT2G33280, AT2G33300, AT2G33509, AT2G33510, AT2G33585, AT2G33655, AT2G33735, AT2G34040, AT2G34060, AT2G34240, AT2G34270, AT2G34300, AT2G34370, AT2G34450, AT2G34460, AT2G34620, AT2G34840, AT2G35345, AT2G35360, AT2G35450, AT2G35460, AT2G35747, AT2G35750, AT2G35820,
AT2G35900, AT2G36355, AT2G36360, AT2G36930, AT2G36940, AT2G37220, AT2G37800, AT2G38350, AT2G38430, AT2G38600, AT2G38840, AT2G39415, AT2G39420, AT2G39725, AT2G39855, AT2G40095, AT2G40290, AT2G40310, AT2G40360, AT2G41080, AT2G41160, AT2G41233, AT2G41410, AT2G41415, AT2G41620,
AT2G41650, AT2G41910, AT2G41945, AT2G41950, AT2G42650, AT2G42670, AT2G42750, AT2G42940, AT2G43018, AT2G43090, AT2G43160, AT2G43200, AT2G43370, AT2G43450, AT2G43500, AT2G43560, AT2G43620, AT2G43630, AT2G43780, AT2G44020, AT2G44030, AT2G44130, AT2G44600, AT2G45060, AT2G45590,
AT2G45720, AT2G46230, AT2G46540, AT2G46600, AT2G46787, AT2G46810, AT2G46850, AT2G46900, AT2G46910, AT2G46915, AT2G47200, AT2G47210, AT2G47630, AT2G47710, AT2G47720, AT2G47740, AT2G47950, AT2G48060, AT3G01010, AT3G01185, AT3G01316, AT3G01360, AT3G01590, AT3G01630, AT3G02360,
AT3G02500, AT3G02832, AT3G02860, AT3G02930, AT3G03060, AT3G03240, AT3G03270, AT3G03320, AT3G03610, AT3G04000, AT3G04050, AT3G04220, AT3G04300, AT3G04410, AT3G04525, AT3G04640, AT3G04903, AT3G05327, AT3G05430, AT3G05550, AT3G05602, AT3G05835, AT3G05905, AT3G06090, AT3G06105,
AT3G06660, AT3G06962, AT3G06970, AT3G07090, AT3G07150, AT3G07568, AT3G08600, AT3G08670, AT3G08960, AT3G09340, AT3G09405, AT3G09440, AT3G09450, AT3G09470, AT3G09480, AT3G09490, AT3G09500, AT3G09585, AT3G09800, AT3G09980, AT3G10020, AT3G10210, AT3G10250, AT3G10439, AT3G10440,
AT3G10815, AT3G10820, AT3G10840, AT3G10845, AT3G11060, AT3G11070, AT3G11385, AT3G11395, AT3G11450, AT3G11770, AT3G11810, AT3G11825, AT3G12050, AT3G12150, AT3G12190, AT3G12460, AT3G13010, AT3G13140, AT3G13230, AT3G13310, AT3G13410, AT3G13420, AT3G13525, AT3G13680, AT3G13780,
AT3G13845, AT3G14200, AT3G14740, AT3G14970, AT3G14981, AT3G15040, AT3G15110, AT3G15420, AT3G15710, AT3G15770, AT3G15780, AT3G15890, AT3G15909, AT3G16040, AT3G16510, AT3G16750, AT3G16760, AT3G17130, AT3G17155, AT3G17270, AT3G17350, AT3G17400, AT3G17500, AT3G18580, AT3G18779,
AT3G18900, AT3G19120, AT3G19274, AT3G19300, AT3G19520, AT3G19610, AT3G19690, AT3G20180, AT3G20530, AT3G20590, AT3G21000, AT3G21470, AT3G22022, AT3G22090, AT3G22210, AT3G22510, AT3G22770, AT3G23660, AT3G23910, AT3G23940, AT3G24110, AT3G24330, AT3G25011, AT3G25013, AT3G25150,
AT3G25550, AT3G25580, AT3G25600, AT3G25680, AT3G25750, AT3G26040, AT3G26070, AT3G26115, AT3G26130, AT3G26430, AT3G26510, AT3G26670, AT3G26855, AT3G26890, AT3G27360, AT3G27550, AT3G27555, AT3G27860, AT3G27870, AT3G27910, AT3G27930, AT3G28140, AT3G28370, AT3G29010, AT3G29095,
AT3G29305, AT3G30540, AT3G30705, AT3G42155, AT3G43740, AT3G44140, AT3G44190, AT3G44400, AT3G44428, AT3G44430, AT3G44700, AT3G44935, AT3G45242, AT3G45440, AT3G45810, AT3G45851, AT3G45880, AT3G46070, AT3G46210, AT3G46390, AT3G46490, AT3G46585, AT3G46650, AT3G46750, AT3G46870,
AT3G47070, AT3G47543, AT3G47550, AT3G48070, AT3G48195, AT3G48220, AT3G48237, AT3G48240, AT3G48400, AT3G48540, AT3G48900, AT3G49160, AT3G49320, AT3G49330, AT3G49340, AT3G49720, AT3G49830, AT3G50560, AT3G50620, AT3G50690, AT3G50825, AT3G50845, AT3G50860, AT3G51135, AT3G51140,
AT3G51320, AT3G51720, AT3G51730, AT3G52130, AT3G52240, AT3G52285, AT3G52460, AT3G53220, AT3G53430, AT3G53550, AT3G53600, AT3G53640, AT3G53650, AT3G53668, AT3G53670, AT3G53830, AT3G53840, AT3G53910, AT3G53990, AT3G54000, AT3G54085, AT3G54940, AT3G54970, AT3G54980, AT3G55570,
AT3G55573, AT3G55646, AT3G55700, AT3G55710, AT3G55795, AT3G55900, AT3G55910, AT3G56250, AT3G56590, AT3G56720, AT3G57220, AT3G57350, AT3G57360, AT3G57480, AT3G57780, AT3G57810, AT3G58150, AT3G58193, AT3G58196, AT3G58820, AT3G59210, AT3G59980, AT3G60040, AT3G60060, AT3G60180,
AT3G60470, AT3G60710, AT3G60805, AT3G60810, AT3G61010, AT3G61100, AT3G61105, AT3G61111, AT3G61180, AT3G61210, AT3G61340, AT3G61389, AT3G61390, AT3G62070, AT3G62260, AT3G62280, AT3G62285, AT3G62560, AT3G63270, AT3G63340, AT4G00342, AT4G00390, AT4G00752, AT4G01030, AT4G01260,
AT4G01310, AT4G02230, AT4G02425, AT4G02550, AT4G02555, AT4G02690, AT4G02740, AT4G02920, AT4G03100, AT4G03115, AT4G03120, AT4G03130, AT4G03250, AT4G03635, AT4G04190, AT4G04260, AT4G04614, AT4G04690, AT4G05240, AT4G05430, AT4G05631, AT4G08230, AT4G08263, AT4G08267, AT4G08270,
AT4G08310, AT4G08869, AT4G08910, AT4G09012, AT4G09100, AT4G09150, AT4G09300, AT4G09530, AT4G09560, AT4G09647, AT4G09920, AT4G10000, AT4G10110, AT4G10330, AT4G10410, AT4G10420, AT4G11100, AT4G11211, AT4G11450, AT4G12240, AT4G12290, AT4G12340, AT4G12405, AT4G12410, AT4G12710,
AT4G13550, AT4G14170, AT4G14260, AT4G14270, AT4G14272, AT4G14290, AT4G14300, AT4G14342, AT4G14345, AT4G15420, AT4G15545, AT4G15660, AT4G15680, AT4G15690, AT4G15715, AT4G15790, AT4G16008, AT4G16140, AT4G16442, AT4G16745, AT4G16930, AT4G17250, AT4G17585, AT4G17616, AT4G17740,
AT4G17780, AT4G18080, AT4G18090, AT4G18400, AT4G18450, AT4G18660, AT4G18720, AT4G18740, AT4G19045, AT4G19070, AT4G19160, AT4G19370, AT4G19645, AT4G19650, AT4G20160, AT4G20330, AT4G20340, AT4G20420, AT4G20920, AT4G20980, AT4G21010, AT4G21020, AT4G21110, AT4G21192, AT4G21310,
AT4G21445, AT4G21450, AT4G21580, AT4G21820, AT4G22350, AT4G22360, AT4G22635, AT4G22740, AT4G22760, AT4G23493, AT4G23680, AT4G23860, AT4G23880, AT4G23885, AT4G23930, AT4G24330, AT4G24760, AT4G25210, AT4G25370, AT4G25390, AT4G25550, AT4G25730, AT4G26180, AT4G26350, AT4G26385,
AT4G26390, AT4G26480, AT4G26790, AT4G26990, AT4G27020, AT4G27652, AT4G27657, AT4G27840, AT4G27885, AT4G27890, AT4G28100, AT4G28430, AT4G28480, AT4G29070, AT4G29680, AT4G29770, AT4G29905, AT4G29980, AT4G30460, AT4G30490, AT4G30500, AT4G30650, AT4G30660, AT4G30790, AT4G30840,
AT4G30845, AT4G30872, AT4G30940, AT4G31000, AT4G31060, AT4G31150, AT4G31510, AT4G31620, AT4G31650, AT4G31695, AT4G31805, AT4G31985, AT4G32230, AT4G32580, AT4G32590, AT4G32610, AT4G32790, AT4G33140, AT4G33180, AT4G33420, AT4G33550, AT4G33660, AT4G33666, AT4G33820, AT4G33870,
AT4G33905, AT4G33980, AT4G34290, AT4G34412, AT4G34415, AT4G34560, AT4G34930, AT4G35220, AT4G35810, AT4G35870, AT4G36580, AT4G36648, AT4G36988, AT4G37022, AT4G37560, AT4G37660, AT4G38060, AT4G38500, AT4G39230, AT4G39235, AT4G39290, AT4G39300, AT4G39361, AT4G39363, AT4G39364,
AT4G39366, AT4G39520, AT4G39750, AT4G39880, AT4G39925, AT5G01260, AT5G01350, AT5G01390, AT5G02070, AT5G02170, AT5G02240, AT5G02385, AT5G02430, AT5G02450, AT5G02811, AT5G02815, AT5G02830, AT5G03010, AT5G03345, AT5G03370, AT5G03435, AT5G03440, AT5G03445, AT5G03460, AT5G03560,
AT5G03705, AT5G03710, AT5G03900, AT5G04550, AT5G04610, AT5G04670, AT5G04700, AT5G04750, AT5G04840, AT5G05230, AT5G05530, AT5G05710, AT5G05820, AT5G05830, AT5G06130, AT5G06280, AT5G06450, AT5G06550, AT5G06580, AT5G06810, AT5G07330, AT5G07340, AT5G07380, AT5G07410, AT5G07650,
AT5G07810, AT5G08415, AT5G08420, AT5G09560, AT5G09655, AT5G09890, AT5G09910, AT5G09940, AT5G09960, AT5G10200, AT5G10320, AT5G10690, AT5G10695, AT5G10740, AT5G10800, AT5G10880, AT5G10960, AT5G11140, AT5G11330, AT5G11340, AT5G11410, AT5G11412, AT5G11500, AT5G11810, AT5G12000,
AT5G12040, AT5G12110, AT5G12400, AT5G12900, AT5G12940, AT5G13130, AT5G13200, AT5G13410, AT5G13760, AT5G13890, AT5G13920, AT5G14011, AT5G14020, AT5G14030, AT5G14210, AT5G14350, AT5G14550, AT5G14560, AT5G14602, AT5G15480, AT5G15550, AT5G15805, AT5G15810, AT5G15940, AT5G16030,
AT5G16610, AT5G16860, AT5G17190, AT5G17410, AT5G18037, AT5G18040, AT5G18065, AT5G18130, AT5G18340, AT5G18420, AT5G18475, AT5G18730, AT5G18970, AT5G19130, AT5G19270, AT5G19480, AT5G19870, AT5G19875, AT5G19920, AT5G19930, AT5G19940, AT5G20220, AT5G20225, AT5G20580, AT5G20736,
AT5G21070, AT5G22340, AT5G22390, AT5G22530, AT5G22600, AT5G22610, AT5G22720, AT5G23110, AT5G23180, AT5G23350, AT5G23380, AT5G23480, AT5G23490, AT5G23930, AT5G24080, AT5G24250, AT5G25100, AT5G25280, AT5G25440, AT5G25450, AT5G25770, AT5G25790, AT5G25840, AT5G25930, AT5G26640,
AT5G26730, AT5G26749, AT5G27290, AT5G27300, AT5G27550, AT5G28320, AT5G28465, AT5G28885, AT5G28920, AT5G33300, AT5G34882, AT5G35160, AT5G35320, AT5G35450, AT5G35460, AT5G35870, AT5G35960, AT5G36290, AT5G37280, AT5G37290, AT5G37340, AT5G37350, AT5G37400, AT5G37420, AT5G37460,
AT5G37480, AT5G37490, AT5G37570, AT5G37667, AT5G37670, AT5G37960, AT5G39090, AT5G39240, AT5G39460, AT5G39480, AT5G39535, AT5G39600, AT5G39785, AT5G39800, AT5G40080, AT5G40400, AT5G40645, AT5G40855, AT5G40860, AT5G41612, AT5G41950, AT5G41960, AT5G42060, AT5G42120, AT5G42170,
AT5G42220, AT5G42310, AT5G42370, AT5G42560, AT5G42740, AT5G42825, AT5G43185, AT5G43190, AT5G43410, AT5G43440, AT5G43620, AT5G43660, AT5G43820, AT5G43822, AT5G43950, AT5G44010, AT5G44230, AT5G44690, AT5G45060, AT5G45170, AT5G45469, AT5G45472, AT5G45630, AT5G45760, AT5G45775,
AT5G46140, AT5G46150, AT5G46170, AT5G46450, AT5G46600, AT5G46610, AT5G46915, AT5G46920, AT5G46970, AT5G47160, AT5G47229, AT5G47306, AT5G47310, AT5G47420, AT5G47570, AT5G47830, AT5G48480, AT5G48570, AT5G48575, AT5G49000, AT5G49200, AT5G49210, AT5G49334, AT5G49390, AT5G49435,
AT5G49555, AT5G50010, AT5G50011, AT5G50012, AT5G50136, AT5G50140, AT5G50270, AT5G50460, AT5G51055, AT5G51130, AT5G51370, AT5G51440, AT5G51740, AT5G51900, AT5G52010, AT5G52090, AT5G52150, AT5G52220, AT5G52540, AT5G52660, AT5G52780, AT5G52880, AT5G52901, AT5G52950, AT5G52970,
AT5G53100, AT5G53150, AT5G53440, AT5G53680, AT5G54165, AT5G54560, AT5G54940, AT5G55290, AT5G55450, AT5G55840, AT5G55893, AT5G55900, AT5G55970, AT5G56140, AT5G56480, AT5G56670, AT5G56700, AT5G56960, AT5G57120, AT5G57250, AT5G57460, AT5G57747, AT5G57750, AT5G57760, AT5G57910,
AT5G58110, AT5G58420, AT5G58480, AT5G58510, AT5G58520, AT5G58530, AT5G58787, AT5G58790, AT5G58800, AT5G59130, AT5G59410, AT5G59610, AT5G59900, AT5G60090, AT5G60150, AT5G60160, AT5G60170, AT5G60260, AT5G60520, AT5G60590, AT5G60700, AT5G60800, AT5G60963, AT5G60964, AT5G61140,
AT5G61510, AT5G61570, AT5G61630, AT5G61990, AT5G62030, AT5G62200, AT5G62620, AT5G62730, AT5G62910, AT5G63070, AT5G63195, AT5G63200, AT5G63225, AT5G63290, AT5G63830, AT5G63940, AT5G64170, AT5G64180, AT5G64395, AT5G64400, AT5G64572, AT5G64640, AT5G64830, AT5G64950, AT5G65660,
AT5G65687, AT5G65740, AT5G65750, AT5G66052, AT5G66080, AT5G66090, AT5G66150, AT5G66470, AT5G66480, AT5G66490, AT5G66500, AtCDC48B, AtCDC48C, ATCSLB05, ATE1, ATECP31, ATERDJ3A, ATHSP22.0, ATHXK4, AtLEA4-1, ATN, ATOZI1, AtPOT1a, ATPUP13, ATR2,
ATRZ-1A, ATS9, ATSERAT3;1, ATSYTF, ATX1, AUD1, AUG2, B160, BAG5, BAG6, BAM1, bbx23, BCB, BETA-UP, BGAL16, BGAL9, BGLU18, BGLU7, BHLH92, BI1, BIL4, BIOF, BOB1, BOR1, BSL2,
BSM, BT3, BTI2, BUD2, BZIP28, BZIP49, bZIP58, BZO2H1, CA1, CAD2, CAD3, CAD5, CAD9, CAT2, CAX3, CAX4, CCD1, CCP1, CDC20.1, CDC48, CDC48B, CDPMEK, CDS2, CDSP32, CDT1A,
CEN2, CER7, CFIM-25, CFM2, CHC1, CHX11, CHX2, CID10, CIPK7, CKB3, ckl4, CLF, CLPB3, CLPB4, CLPR4, CLV3, CM2, CML23, CML37, CNBT1, CNGC14, CNGC16, CNGC7, CNGC9, COAD,
COBL10, COBL2, COG0212, COL9, COPT6, COR413-PM2, CP12-2, cpHsc70-1, cpHsc70-2, CPK19, CPK32, CPN10, CPN20, CPN60A, Cpn60beta2, Cpn60beta3, CPSUFE, cPT1, cPT4, CPZ, CR88, CRD1, CRK12, CRK31, CRK39,
CRR1, CSD3, CSDP1, CUL2, CUTA, CW7, CXXS2, CYCB2;2, CYCB3;1, CYCD1;1, CYCP1;1, CYP704B1, CYP71A24, CYP71B2, CYP71B28, CYP71B29, CYP71B34, CYP71B4, CYP71B8, CYP721A1, CYP72A8, CYP735A1, CYP735A2, CYP81D8, CYP96A11,
CYP96A13, CYP96A2, D2HGDH, DAR6, DAZ3, DDB1A, DDB1B, DDB2, DDI1, DEG1, DEG14, DER1, DER2.1, DER2.2, DGAT2, DGAT3, DGD2, DGS1, DHAR1, DIC3, DIP2, DJ1C, DRB4, DREB19, DREB2A,
DREB2B, DRG1, DRP4A, DRT111, DRT112, DSK2, DVL21, EB1C, EBF2, EBS, ECT1, ECT2, ECT6, EDA14, EGL3, EGY3, EID1, EIF3E, EIN4, EIP9, ELIP1, EMB1241, emb1417, EMB1789, EMB1793,
emb1997, EMB2016, EMB2107, EMB2219, emb2411, EMB2421, emb2444, EMB269, EMB2753, EMB2754, EMB3141, EMP1, ENODL11, ENODL12, ENODL17, ENODL5, ENODL7, EOL1, EPF2, EPR1, ER-ANT1, ERF13, ERF5, ESD4, ETFBETA,
EXO70B1, EXO70B2, EXO70H5, EXO70H6, EXPA16, EYE, FAB1C, FADA, FAR4, FaTA, FBA6, FBA8, FD1, FdC2, FER2, FER3, FER4, Fes1A, FH, FH6, FIB, FIB1, FKBP12, FKD1, FKF1,
FLA1, FLA20, FNR1, FPS1, FRS3, ftsh10, FTSH12, ftsh4, FTSH6, FUM1, FUS5, FUT12, G3Pp1, GA2OX4, GA3, GAE2, GAE6, GAMMA CA1, GAPC1, GAPCP-2, GAUT12, GB2, GBF4, GC1, GDPD3,
GER1, GFAT, GGT1, GH9B7, GILP, GLR1.1, GLR2.1, GLR2.7, GLY2, GNA1, GolS1, GolS2, GORK, GPAT8, GR-RBP3, GR1, GRF8, GRIK1, GSL04, GSL05, GSTF6, GSTF7, GSTL2, GSTU1, GSTU19,
GSTU2, GSTU4, GSTU5, GTA2, GTB1, GulLO4, HA8, HAG2, HAL3A, HCF173, HD2C, HDA05, HDA08, HDA15, HDT4, HEME1, HIP1, HMA2, HMA3, Hop2, Hop3, HRD, HSA32, HSBP, HSC70-1,
HSD3, HSF A4A, HSF4, HSFA1D, HSFA2, HSFA7A, HSFB2A, HSL2, HSP101, HSP17.4, HSP17.6A, HSP17.6II, HSP18.2, HSP21, HSP23.6-MITO, HSP60, HSP70, Hsp70-15, Hsp70-2, Hsp70b, HSP70T-2, HSP81-2, HSP81-3, Hsp89.1, HSP90.1,
HST, HT1, HTB4, HUB2, HVA22K, IDD16, IDH-VI, IGMT4, IKU2, ILL2, IMS2, INO80, INT3, iPGAM2, IQD3, IQD31, IRE, ISA3, ISI1, J2, J3, JAZ10, KAPP, KCO3, KCS13,
KEA6, KIN1, KPL, KUP7, LACS4, LACS8, LATE, LBD22, LBD26, LBD39, LCAT3, LCL1, LCR53, LCR55, LCR56, LCV1, LCV3, LEA4-5, LGT8, LHCA1, LHCB4.1, LHCB4.2, LIL3:2, LIS, LON1,
LOS2, LPLAT2, LpxD2, LRL3, LRX3, LSM1B, LSU2, LUL2, LYM1, LYM3, MAC5A, MAC5B, MAP1D, MAP70-3, MAPKKK21, MAPR4, MBD8, MBF1C, MC6, MCA2, MCCB, MCD1, MCM5, MCM8, MED19A,
MEE49, MEE50, MEF7, MES12, MFDX2, MGD2, MGT3, MGT7, MGT9, MIR156h, MIR166c, MIR167a, MIR169c, MIR172a, MIR396b, MIR398c, MIR781a, MIR828, MIR843, MIR850, MIR863, MIRO2, MKP2, MKS1, MLO5,
MLP328, MNS3, MO1, MOS7, MOT1, MPK12, MPK9, MPL1, MSH1, MSH3, MSH7, MSL6, MSRB7, MSRB8, MST1, MTHSC70-2, MTO3, MUR3, MYB119, MYB3R2, MYB53, MYB65, MYB80, NAC016, NAC069,
NAC2, NADP-ME1, NAT12, NDB4, NdhO, NdhS, NEK4, NEK6, NF-YA5, NF-YB13, NF-YB6, NFD6, NFXL2, NIA1, NIMIN-3, NIP7;1, NLP1, NLP7, nMAT1, NOL, NOP10, NOXY38, NRP1, NRPB1, NRPB8A,
NRPD7, NRT1:2, NTMC2T5.1, NTMC2T5.2, NTMC2T6.1, NUDT12, NUDT7, NUDT9, NUP155, OBF5, OBP4, OFP4, OLEO1, ORG1, ORP3C, ORS1, OSB4, OTLD1, OTP81, OXS2, PAB1, PAI1, PANC, PAO2, PAP19,
PAPS2, PARC6, PARG2, PBF1, PBG1, PCL1, PCNA1, PCNA2, PDCB1, PDCB5, PDE320, PDE338, PDE345, PDLP8, PDX1.2, PEPC1, PEX11C, PEX13, PEX7, PFA-DSP4, PFK3, PGK, PGLP2, PGM2, PGM3,
PHB2, PHB3, PHB5, PHO1, Phox2, PHT1;4, PHT1;5, PHT1;8, PHT1;9, PHYE, PHYLLO, PI4K GAMMA 7, PIF4, PIP1B, PIR121, PKT3, PLA-I{beta]2, PLA2-DELTA, PLSP1, PMDH2, PMEI5, PMI1, PMSR4, PMZ, PNM1,
PNP-A, PnsB1, POR C, PP2-A1, PP2-A12, PP2CG1, PPa3, PPAN, PPDK, PPT1, PRD1, PRE5, PREP1, PREP2, PRF3, PRK4, PRN, PRORP1, PRP39, PRP40C, PRR7, PRR9, PRXIIF, PRXQ, PSAD-1,
PSAF, PSAG, PSBO2, PSK4, PSK6, PSRP2, PTAC17, PTEN1, PUM12, PUM7, PUM8, PUP12, PUP15, PUR ALPHA-1, PUX5, PWP2, QWRF7, QWRF9, RAB11c, RAB7A, RABA2b, RABB1a, RABC2A, RABE1b, RABG3B,
RALF23, RALFL10, RALFL17, RALFL22, RANBP1, RANGAP1, RAP2.2, RBL13, RBP47B, RBR1, RCA, RD28, REF6, RER1B, RFO1, RGLG1, RGTA2, RHA1, RHC2A, RHD1, RHL2, RHL41, RHM1, RHM3, RIC1,
RLK902, RLP30, RNR1, ROC1, ROF1, ROPGEF12, ROPGEF14, RP2, RPA32B, RPH1, RPL10B, RPL34, RPL3B, RPN12a, RPN1B, RPP13, RPP4, RPS17, RPS18C, RPS2, RPT2b, RRC1, RRS1, RS27A, RS2Z32,
RSW3, RTFL12, RTFL15, RTFL17, RTFL20, RTFL4, RTFL5, RTM2, RUG1, S6K2, SAL2, SAP10, SAR1, SAUR27, SAUR28, SBI1, SBPASE, SCI1, SCL14, SCL33, scpl50, SCRL22, SCRL4, SCY1, SDG37,
SDH1-2, SDH2-2, SDH8, SDT, SEC22, SEC5A, SEC6, SEP2, SGP2, SGT1A, SHA1, SHB, SIC, SK14, SK18, SK19, SKIP3, SKIP4, SKP2A, SKS1, SLAH2, SLP1, SLP2, SLP3, SMAP1,
SMC6A, SNL1, SNRK2.2, SNRK2.3, SOB3, SOBER1, SOL1, SPDS3, SPP, SPPA, SPPL2, SPX1, SPX2, SQE2, SR30, SR34b, SR45a, SRF2, SRF3, SRF6, SRO5, SS2, STI, STN8, STOMAGEN,
STP11, STP7, STR18, STY2, SUB1, SUC1, SUS2, SUS6, SUVR4, SVL4, SWC2, SWEET1, SWEET10, SWI2, SYN1, SYNC1, SYTD, SZF1, TAF4B, TAF7, TAG1, TAP46, TBL2, TBL43, TBL45,
TBL5, TCH3, TCH4, TED6, TEL1, TEX1, TGA6, THA2, TIL, TIL2, TIM13, TIM17-1, TIM23-1, TIM23-2, TIN1, TLP4, TLP8, TMN7, TO2, TOC75-IV, TOM22-I, TOM2A, TOM7-2, TOPII, TOPP1,
TOPP7, TPK4, TPP, TPPC, TPR2, TPR5, TPR7, TPR8, TPX1, TRANS11, TRFL7, TRM11, TRM3, TRX z, TTG1, TTL, TTL4, TUA6, U2A', U2AF35B, U6acat, UBA 2, UBC11, UBC2, UBL5,
UBP18, UBP25, UCNL, UDG4, UGP2, UGT72E2, UGT73B2, UGT84A3, UKL4, UMAMIT38, UMAMIT7, UNE1, URED, UVH6, UVR3, UXS3, VAG2, VAMP724, VAMP726, VDAC3, VDAC4, VIM1, VIN3, VIP2, VIP3,
VMA10, VOZ2, VPS11, VPS26B, VPS28-2, VPS46.2, VTI13, WAK4, WAVH2, WDR55, WEB1, WEE1, WIN2, WOX5, WR3, WRKY32, WRKY58, WRKY9, WUS, XIJ, XND1, XRCC3, XXT3, YAO, YSL4,
YUC3, ZAT6, ZAT7, ZFP10, ZFP2, ZPR3
